# regulation of autophagosome assembly

Organism: Saccharomyces cerevisiae S288C
Source: Gene Ontology annotations
Aspect: biological process
Evidence codes: IMP mutant phenotype

Any process that modulates the frequency, rate or extent of autophagosome assembly.

Genes annotated directly (4):
- HRR25 (serine/threonine protein kinase HRR25): involved in, IMP PMID:26195667
- NPR3 (Npr3p): involved in, IMP PMID:21900499
- NPR2 (nitrogen permease regulating protein NPR2): involved in, IMP PMID:21900499
- IML1 (GTPase-activating protein IML1): involved in, IMP PMID:21900499

Further genes annotated to more specific terms (10):
- UPF3 (Upf3p)
- CDC55 (protein phosphatase 2A regulatory subunit CDC55)
- RTS1 (protein phosphatase 2A regulatory subunit RTS1)
- ATG11 (autophagy protein ATG11)
- CDC14 (phosphoprotein phosphatase CDC14)
- ATG17 (protein kinase regulatory subunit ATG17)
- YVH1 (tyrosine protein phosphatase YVH1)
- PIK1 (1-phosphatidylinositol 4-kinase)
- PPH22 (phosphoprotein phosphatase 2A catalytic subunit PPH22)
- PPH21 (phosphoprotein phosphatase 2A catalytic subunit PPH21)

Identifier: GO:2000785
Synonyms: regulation of autophagic vacuole assembly; regulation of autophagosome biosynthesis; regulation of autophagosome formation
Parent terms: is a regulation of vacuole organization; is a regulation of organelle assembly
Regulates: regulates autophagosome assembly
Child terms with annotated genes: negative regulation of autophagosome assembly (1); positive regulation of autophagosome assembly (9)
